Organism: Drosophila melanogaster
Source: FlyBase phenotype annotations (phenotypic class, or the anatomical structure affected)

Genes whose perturbation gives this phenotype (1):
- kis (kismet): kis<1> (embryonic stage, germline clone) PMID:10021337

Further genes annotated to more specific terms (1):
- Poxn (Pox neuro)

Phenotype: larval mesothoracic sensillum
Any larval sensillum (FBbt:00007240) that is part of some mesothoracic segment (FBbt:00000018).
Identifier: FBbt:00002746
Parent terms: is a embryonic/larval thoracic sensillum; part of larval mesothoracic segment
Child terms with annotated genes: mesothoracic lateral Kolbchen lbd (1); mesothoracic ventral Kolbchen vbd (1)
